Relations of Homo sapiens SCN1A in MSigDB transcription factor motif sets, through Pathway Commons

SCN1A has its expression controlled by GATA1; HNF4A.